# Gastric Cardia Adenocarcinoma

Organism: Homo sapiens
Source: Enrichr library DisGeNET
Set type: genes associated with a disease
Resource: https://www.disgenet.org

Genes (32):
- AKR1A1 (aldo-keto reductase family 1 member A1)
- ANXA10 (annexin A10)
- APC (APC regulator of Wnt signaling pathway)
- BAGE (B melanoma antigen)
- CXCL8 (C-X-C motif chemokine ligand 8)
- CXCR1 (C-X-C motif chemokine receptor 1)
- CXCR2 (C-X-C motif chemokine receptor 2)
- GADD45A (growth arrest and DNA damage inducible alpha)
- GADD45G (growth arrest and DNA damage inducible gamma)
- HOTAIR (HOX transcript antisense RNA)
- MDM2 (MDM2 proto-oncogene)
- MEG3 (maternally expressed 3)
- MIR770 (microRNA 770)
- MMP2 (matrix metallopeptidase 2)
- MT-CO2 (mitochondrially encoded cytochrome c oxidase II)
- MTHFR (methylenetetrahydrofolate reductase)
- MUC2 (mucin 2, oligomeric mucus/gel-forming)
- NEDD4 (NEDD4 E3 ubiquitin protein ligase)
- PCNA (proliferating cell nuclear antigen)
- PEBP1 (phosphatidylethanolamine binding protein 1)
- PLCE1 (phospholipase C epsilon 1)
- PTGS2 (prostaglandin-endoperoxide synthase 2)
- RASSF1 (Ras association domain family member 1)
- RASSF5 (Ras association domain family member 5)
- SHMT1 (serine hydroxymethyltransferase 1)
- SI (sucrase-isomaltase)
- SLC52A3 (solute carrier family 52 member 3)
- SMAD4 (SMAD family member 4)
- TP53 (tumor protein p53)
- TYMS (thymidylate synthetase)
- WWOX (WW domain containing oxidoreductase)
- XRCC1 (X-ray repair cross complementing 1)
